Organism: Homo sapiens
Source: Enrichr library Reactome 2022
Set type: genes taking part in a curated pathway
Resource: https://reactome.org/download-data

Genes (58):
- SLC38A1 (solute carrier family 38 member 1)
- PSMD14 (proteasome 26S subunit, non-ATPase 14)
- PSME1 (proteasome activator subunit 1)
- SLC25A21 (solute carrier family 25 member 21)
- PSMB11 (proteasome subunit beta 11)
- PSMC1 (proteasome 26S subunit, ATPase 1)
- PSMA7 (proteasome 20S subunit alpha 7)
- PSMC4 (proteasome 26S subunit, ATPase 4)
- PSMA2 (proteasome 20S subunit alpha 2)
- AGMAT (agmatinase (putative))
- PSMC3 (proteasome 26S subunit, ATPase 3)
- PSMD6 (proteasome 26S subunit, non-ATPase 6)
- SEM1 (SEM1 26S proteasome subunit)
- AZIN2 (antizyme inhibitor 2)
- PSMD10 (proteasome 26S subunit, non-ATPase 10)
- AZIN1 (antizyme inhibitor 1)
- PSMB6 (proteasome 20S subunit beta 6)
- PSMB10 (proteasome 20S subunit beta 10)
- PSMB8 (proteasome 20S subunit beta 8)
- PSMD5 (proteasome 26S subunit, non-ATPase 5)
- OAZ1 (ornithine decarboxylase antizyme 1)
- NQO1 (NAD(P)H quinone dehydrogenase 1)
- PSMA1 (proteasome 20S subunit alpha 1)
- PSME3 (proteasome activator subunit 3)
- PSMD2 (proteasome 26S subunit ubiquitin receptor, non-ATPase 2)
- PSME2 (proteasome activator subunit 2)
- PSMD13 (proteasome 26S subunit, non-ATPase 13)
- RNASE12 (ribonuclease A family member 12 (inactive))
- PSMB1 (proteasome 20S subunit beta 1)
- PSMA3 (proteasome 20S subunit alpha 3)
- OAZ3 (ornithine decarboxylase antizyme 3)
- PSMB4 (proteasome 20S subunit beta 4)
- PSMA5 (proteasome 20S subunit alpha 5)
- PSMA8 (proteasome 20S subunit alpha 8)
- PSMB2 (proteasome 20S subunit beta 2)
- PSMD9 (proteasome 26S subunit, non-ATPase 9)
- PSMB7 (proteasome 20S subunit beta 7)
- PSMB3 (proteasome 20S subunit beta 3)
- PSMC6 (proteasome 26S subunit, ATPase 6)
- PSMC2 (proteasome 26S subunit, ATPase 2)
- PSMA6 (proteasome 20S subunit alpha 6)
- SRMS (src-related kinase lacking C-terminal regulatory tyrosine and N-terminal myristylation sites)
- PSMD8 (proteasome 26S subunit, non-ATPase 8)
- PSMD4 (proteasome 26S subunit ubiquitin receptor, non-ATPase 4)
- OAZ2 (ornithine decarboxylase antizyme 2)
- PSMB9 (proteasome 20S subunit beta 9)
- SMOX (spermine oxidase)
- PSMB5 (proteasome 20S subunit beta 5)
- PSME4 (proteasome activator subunit 4)
- PSMF1 (proteasome inhibitor subunit 1)
- PSMD12 (proteasome 26S subunit, non-ATPase 12)
- PAOX (polyamine oxidase)
- NPRL2 (NPR2 like, GATOR1 complex subunit)
- PSMD11 (proteasome 26S subunit, non-ATPase 11)
- PSMC5 (proteasome 26S subunit, ATPase 5)
- PSMD7 (proteasome 26S subunit, non-ATPase 7)
- PSMA4 (proteasome 20S subunit alpha 4)
- PSMD3 (proteasome 26S subunit, non-ATPase 3)

Gene set: Metabolism Of Polyamines R-HSA-351202
